# cortisol

Organism: Homo sapiens
Source: Harmonizome dataset GeneRIF Biological Term Annotations
Set type: biological term
Association: gene-biological term associations from literature-supported statements describing functions of genes
Measurement: association by literature curation

A C21-steroid that is pregn-4-ene substituted by oxo groups at positions 3 and 20 and hydroxy groups at positions 11, 17 and 21. Cortisol is a corticosteroid hormone or glucocorticoid produced by zona fasciculata of the adrenal cortex, which is a part of the adrenal gland. It is usually referred to as the stress hormone as it is involved in response to stress and anxiety, controlled by corticotropin-releasing hormone (CRH). It increases blood pressure and blood sugar, and reduces immune responses (Chemical Entities of Biological Interest Ontology, CHEBI_17650)

Genes (117):
ABCB1, ACE, ADIPOQ, ADRB2, AGRP, AGT, AGTR2, AMY1A, ANXA1, APOE, APP, AR, AVP, BDNF, BMAL1, CBR1, CCKBR, CGA, CHGA, CHRNA7, CLOCK, COMT, CREB1, CRH, CRHBP,
CRHR1, CRP, CYP11B1, CYP17A1, CYP19A1, CYP21A2, CYP3A4, DIAPH1, DKK3, DRD4, ELANE, EP300, FKBP5, FMR1, GALR1, GH1, GHRH, GHRL, GNAS, H6PD, HPGD, HSD11B1, HSD11B2, HTR1A, HTR1B,
HTR2C, IAPP, IFNB1, IFNL3, IGAD1, IGF2, IGFBP2, IL13, IL17A, IL1B, IL4, IL5, IL6, INS, LEP, LEPR, LHX3, MAOA, MAPK1, MAPK3, MAPT, MC2R, MIF, MMP9, NCOR2,
NPPB, NR3C1, NR3C2, OPRK1, OPRM1, P2RY1, PER2, PER3, PLA2G4A, PLIN1, POMC, PRKAB1, PRKACA, PRKACB, PRKACG, PRL, PROP1, PTGS2, RACK1, RHOA, S100B, SCNN1A, SERPINA6, SGK1, SHBG,
SLC38A2, SLC6A15, SLC6A3, SLC6A4, SP1, SRD5A1, SRD5A3, STAR, STMN1, TERT, TGFB2, TNF, TOMM40, TRPV1, TSC22D3, VIPR1, WNT4
